Set: NADH metabolic process (GO:0006734)
Species: Drosophila melanogaster
Database: FlyEnrichr library GO Biological Process GeneRIF Predicted zscore
Set type: genes predicted for the term from their co-expression with genes already linked to it

Genes (80):
Acsl Adh Aldh alphaTub67C Amph anchor Arr2 bdl bgm Cds CG3632 comt cry CrzR Culd speck Desat1 dsb eas Efr Eno Fbxl4 Fdh Gk1 glob1
Gpdh1 gzl HDAC6 Idgf4 Idh inaD Indy Iris Irk2 Jabba Kap3 Loxl2 Lpin LpR1 Mctp mino modSP Mtpalpha Mtpbeta mxt nec Nep4 ninaB ninaC ninaE
norpA nSyb per Pink1 Pmi Pph13 pug QC Rab4 Rab9 retinin Rh5 Scsalpha1 scu Sesn Sod1 Sod2 Sod3 SPE stck stmA Synd t Tps1 trp
tsl v wat whd wkd
